# breast lobular carcinoma

Organism: Homo sapiens
Source: Harmonizome dataset DISEASES Text-mining Gene-Disease Association Evidence Scores
Set type: disease
Association: gene-disease associations from automated text-mining of biomedical literature
Measurement: association by text-mining

A breast carcinoma that derives_from breast lobules (milk glands). (Human Disease Ontology, DOID_0050938)

Genes (111):
CDH1 ERBB2 ESR1 PIP PGR CTNND1 BRCA1 KRT5 BRCA2 TP53 PTX4 CTNNB1 FAM50A CHTF8 DDIAS PHLDA3 CITED4 PABPC4 CDCA7 CD2BP2 MPRIP EMSY PRB3 KRT7 EGFR
LGR6 CHEK2 PDPN MIEN1 KRT8 LALBA KRT20 PTPN7 AKAP4 THBS3 CCND1 LRRFIP1 MYH11 PDLIM2 EIF3A PPP3R1 DVL1 RHOBTB2 CISH MYEOV PRKCI ZNF365 KRT14 PSPH SLC5A7
CTCF MUC1 EMP1 SCGB3A1 S100A7 ESR2 PRLR RAD51B EFS MAML1 MUC2 GABRE SCN10A ENTPD5 ADAM23 PIK3CA EGFL7 GLDC TOPBP1 DPEP1 NCOA3 CD44 PTPRC PSAT1 CDH2
PABPC1 TERF2 CD1C ADAM28 AR RAB1A MAP3K1 SMUG1 MIR183 FSCN1 HGF COL10A1 ITGAX SLC16A4 ENO2 PRKD1 MUC5B INVS SZRD1 SLC16A3 PCNA PTEN NAA10 SLC2A1 EHF
FGF3 PSG9 EPCAM AKAP13 PAEP ITGAV SYP KDR VIPR1 GRN DDR1
